TCF3 (transcription factor 3)
Homo sapiens, ChEA3 tissue library, brain

Content: genes co-expressed with the factor in samples of this tissue

Co-expressed genes (300):
YBX1, PTBP1, RPL10A, RPS17, IGF2BP1, PABPC1, HNRNPM, RPL11, RPL12, ILF3, RPL28, RPSA, RPS16, RPS20, RPL7A, RPS13, RPL36, RPL24, RPL19, LMNB2, LMNB1, HMGN1, RPS2, RPL35, IGDCC3,
EIF4A1, BTF3, CTB-63M22.1, RPL18, RPL17, NOP53, RPL22, RANBP1, MDK, RPL14, RPS26, NACA, FUS, RPS23, RPS21, H3-3A, MSI1, HNRNPAB, TKT, RPL27, RPLP2, HNRNPD, RPL13, RPL6, NES,
FBL, RPL35A, RPL32, RPL13A, RPL30, RPL18A, SERBP1, PRMT1, RPS25, RP11-621K7.1, AC016739.2, HNRNPUL1, PHB2, AC006386.1, AC012005.1, SMARCD1, MARCKSL1, MACROH2A2, FAM110A, ANP32B, HMGA1, UBE2I, FAU, PCBP2, RPS12,
RPLP0, RPS10, ZNF90, RPS15, EEF1B2, NUCLEOLIN, RPS8, RACK1, RPS5, MEX3A, RPL4, RP11-452G18.2, ODC1, RPS24, SNRPA, RPL38, KHDRBS1, SLC25A6, CENPV, RPS6, NME4, RPS3, RPS18, SMARCA4, RPL8,
RPL23, BAGE5, KHSRP, RPL37, TSPAN18, RALY, RCOR2, TYMS, SNRPFP4, HES4, AC010970.2, RP11-36C20.1, RP11-864N7.2, RP11-11A9.1, RPL10, PPP4C, NOTCH3, SNRPF, AC018738.2, SOX2, LOC401913, RBM3, MIDN, DTX4, H1-10,
SRSF9, SNRPB, PPP1R14B, RPS9, RPL23A, RPL26, RPLP0P2, DEK, NME2, CBX1, NACA4P, H2AX, PABPN1, LSM4, RP11-326C3.4, UBA52, OR51A9P, RPS27, RP11-349G13.2, RPS28, RPL37A, AC073850.6, RPS19, SERF2, TRBV23OR9-2,
RPL36AL, RPS29, TMA7, PCBP1, FGFBP3, PTMA, RPL17-C18orf32, RP11-576N17.2, MTA1, UGT2B24P, TRBV24OR9-2, KRT18P45, KRT19P4, EIF3F, OR6N1, RCN1, OR4X1, CTD-2564P9.3, SLC25A6P1, CDY20P, IL6RP1, OR7L1P, RP11-168P6.2, RP11-11A9.2, CD24,
RP11-962G15.2, RP11-44N17.2, GAPDHP56, RP11-48L13.1, PARP1, CTB-60E11.12, OR51D1, OR6Y1, IGLV4-3, OR5H5P, AC090498.1, UBQLN4P2, RP11-123G9.1, CLUHP2, BPY2, BPY2B, BPY2C, ISYNA1, OR9G9, RP11-160C18.4, DEFB4A, ZFP36L1, IGKV2D-14, OR4C46, CH507-236L23.4,
RP11-810H18.1, RP11-60C6.6, WBP1LP5, OR51L1, RP11-397K18.1, RPL23AP76, FAM166AP2, CTC-327F10.1, AC092566.1, RP11-449D8.3, OR10H3, OR51H2P, OR5A2, RP11-23A22.1, IGHV1OR21-1, RBM22P13, KRT8P6, RP11-167P23.2, AC002523.1, RP1-276J11.3, OR6U2P, RPS17P17, IGKV6D-41, OR13Z2P, TRDJ3,
OR4F14P, IGKV2OR2-10, LA16C-2F2.5, RP11-575M4.1, RP11-174E22.2, LRRC75A, AC006499.7, RP11-815D16.1, OR4D8P, POLR3KP1, BMP10, RP11-210L7.1, OR10R2, GKN3P, AC006262.11, MAGEB6B, RP11-384D10.1, CCR12P, OR4B1, DUX4L8, CTC-461H2.2, SLC20A1P2, AC073465.2, IGKV1D-35, RP11-1081L13.5,
KIR3DP1, IGHV1OR15-9, RP11-369K17.2, OR10Z1, OR4D7P, RP11-1360M22.10, AC010492.4, OR5AR1, RP11-404F10.5, RP4-630C24.1, RP11-554D15.2, OR4A9P, SMR3A, AARS1P1, IGHV8-51-1, OR4D11, RP11-173M1.3, OR1S1, OR5G3, CEACAM18, IDH2, COL11A2P1, IGKV2-23, ZNF861P, OR4A41P,
RP11-464I4.1, MAS1LP2, IGHV3-75, OR10G5P, OR10A7, MTND5P34, TRBV6-6, OR2A15P, RP11-25D10.1, SNRPD1, OR5D15P, OR2AF1P, UQCRFS1P3, CTA-85E5.7, OR4K4P, AC013467.1, IGKV2-40, PRAMEF32P, OR5L2, DUSP21, TRBV25OR9-2, RP11-793L10.1, RP4-810F7.1, RP11-1113L8.7, RPL18AP17
